Organism: Homo sapiens
Source: miEAA, miRWalk GO mature

microRNAs (27):
hsa-miR-769-3p, hsa-let-7e-5p, hsa-miR-92b-5p, hsa-miR-26b-5p, hsa-miR-877-5p, hsa-miR-671-5p, hsa-miR-215-5p, hsa-miR-30d-5p, hsa-let-7a-5p, hsa-miR-331-3p, hsa-miR-192-5p, hsa-miR-652-3p, hsa-miR-744-5p, hsa-miR-1-3p, hsa-miR-21-5p, hsa-miR-30a-5p, hsa-let-7b-5p, hsa-miR-708-5p, hsa-miR-93-5p, hsa-miR-99a-5p, hsa-miR-107, hsa-miR-186-5p, hsa-miR-335-5p, hsa-miR-376a-3p, hsa-miR-16-5p,
hsa-miR-185-5p, hsa-miR-15a-5p

microRNA set: GO0004521 endoribonuclease activity
